Relations of Homo sapiens MAL2 in MSigDB transcription factor motif sets, through Pathway Commons

MAL2 has its expression controlled by ALX1; MEF2A; POU3F2; TEF; TRAF4.